GO term: L-glutamine transmembrane transporter activity
Species: Mus musculus
Database: Gene Ontology annotations
Description: Enables the transfer of L-glutamine from one side of a membrane to the other. L-glutamine is 2-amino-4-carbamoylbutanoic acid.
Identifier: GO:0015186
Parent terms: is a neutral L-amino acid transmembrane transporter activity; is a L-amino acid transmembrane transporter activity
Child terms with annotated genes: L-glutamine, sodium:proton antiporter activity (2); L-glutamine:sodium symporter activity (1)
Aspect: molecular function
Evidence codes: IBA biological aspect of ancestor; IDA direct assay; IEA electronic annotation; ISO sequence orthology; ISS sequence or structural similarity

Genes annotated directly (8):
- Slc1a5 (solute carrier family 1 (neutral amino acid transporter), member 5): enables, ISS; ISO
- Slc38a1 (solute carrier family 38, member 1): enables, IDA PMID:11325958; IDA (occurs in plasma membrane) PMID:11325958; IDA PMID:27655909; IBA; 2 more
- Slc38a2 (solute carrier family 38, member 2): enables, IDA PMID:27742667; IBA; ISO; IEA
- Slc38a3 (solute carrier family 38, member 3): enables, IDA PMID:10716701; IBA; ISO; IEA
- Slc38a5 (solute carrier family 38, member 5): enables, IBA; ISO; IEA
- Slc38a6 (solute carrier family 38, member 6): enables, IDA PMID:33503881; IBA
- Slc38a7 (solute carrier family 38, member 7): enables, IBA
- Slc38a9 (solute carrier family 38, member 9): enables, ISS; IEA; ISO
